hsa-miR-489
Homo sapiens, Harmonizome dataset TargetScan Predicted Nonconserved microRNA Targets

microRNA 489. microRNAs (miRNAs) are short (20-24 nt) non-coding RNAs that are involved in post-transcriptional regulation of gene expression in multicellular organisms by affecting both the stability and translation of mRNAs. miRNAs are transcribed by RNA polymerase II as part of capped and polyadenylated primary transcripts (pri-miRNAs) that can be either protein-coding or non-coding. The primary transcript is cleaved by the Drosha ribonuclease III enzyme to produce an approximately 70-nt stem-loop precursor miRNA (pre-miRNA), which is further cleaved by the cytoplasmic Dicer ribonuclease to generate the mature miRNA and antisense miRNA star (miRNA*) products. The mature miRNA is incorporated into a RNA-induced silencing complex (RISC), which recognizes target mRNAs through imperfect base pairing with the miRNA and most commonly results in translational inhibition or destabilization of the target mRNA. The RefSeq represents the predicted microRNA stem-loop. [provided by RefSeq, Sep 2009] (NCBI Entrez Gene Database, 574442)

Link: http://www.targetscan.org/cgi-bin/targetscan/vert_70/targetscan.cgi?mirg=hsa-miR-489
Set type: microRNA
Association: target gene-microRNA associations predicted using nonconserved miRNA seed sequences
Measurement: association by computational motif search

Genes (373):
TENT4B MOB4 PCOLCE2 ZFP28 RAB3C P2RY2 GTF3C4 EPPIN-WFDC6 CHD2 HSPE1-MOB4 GTF3C3 TENT2 CALHM3 SYNM LRP11 DCAF13 YPEL1 FAM3B KCNN1 PRXL2A CRIPT AIG1 MMP7 PAK3 KRABD1
PAQR5 RTN4IP1 AGXT2 ZNF624 BTLA ANXA7 KCNK5 ZNF354A FGD1 C18ORF21 TXLNB DNAJC13 FNIP2 THAP6 RPP30 MITF MAF FUT4 AEN C6 GREB1 PHF20L1 MEGF10 FBXO7 CHRNA3
TMCO1 PIP5K1B ATP1B3 IL13 NHEJ1 PSMC6 KLHL5 QSER1 TMEM14EP AMIGO2 TCEAL6 KCTD4 GPC6 CREB5 KANSL1L FNDC7 ARMCX6 GIT2 VSTM4 ZDHHC3 ZNF28 TANK PLPP6 PLA2G12B RCC1
RTCB TRAM1 SEC22C NDUFAF6 FAM117B ABCD3 ACSM5 MID1 ATF3 LRRC58 AP1S3 ZNF790 LY75 LCN10 SMARCA4 QRSL1 MINDY2 CWC25 PAN3 GMCL1 HPS3 EMC1 IL31RA FAM180A TENT5A
LINC02694 PLEKHG4B NDST3 DDX47 TP53RK SCIN NPR2 SLC28A3 LPL ATG4A MPL SDC1 ZNF235 IQSEC3 ACTR8 SLC5A12 GCFC2 MBIP RGS18 ANAPC7 CSRP3 CEACAM6 GINS4 TLL1 STAC
TRIM62 GSTCD CCDC190 SUZ12 ERGIC2 CRCT1 SLC9B2 PPCS RIPOR2 ZNF410 CMTM6 CCDC6 VMA21 EMC7 MYOF OAT DUSP4 MAX PLEKHB2 BICC1 CNTNAP3 LUC7L3 DYNC2H1 ELF4 PIGZ
LARP7 EPM2A SLC9C2 CERK FBXO43 ZSCAN18 TIGD2 TP53BP2 KBTBD8 C4orf33 PDGFRL KLHL13 RSRC1 SETD2 PCDHB16 RAD51B DDX55 TLL2 NFIL3 LINC02860 XIAP RAP1GDS1 LRPPRC TRERF1 OSBPL3
NKAPD1 PRP4K MED7 RHEBL1 NEU3 ST3GAL3 MAGI3 ANLN KDR SLC25A31 FAM174A PSTK PPIL4 CDK1 LCOR DNAAF9 SYT13 PMP2 NCOA3 SHOC2 RGS3 LDB2 GLB1 ENOPH1 UGT2A3
TRAPPC2 EMX2 HK2 RNASE4 MOB1B HSD17B11 ARHGEF3 PAICS RPL28 ZNF682 DISC1 CEP19 LVRN ZFP62 MIF4GD SNTB2 RASGRF1 KYNU CR2 SEMA5A ATP2B1 TXLNG ZNF816-ZNF321P BLTP3B ZFR
BDH2 CXADR BPTF SLC11A1 XDH ADAM9 NLGN4Y CARTPT C1orf185 GABRA4 UBE4A DICER1 ZNF195 EFCAB11 FAM241A MYOM3 AP1M2 LRRC7 FRY RALGAPB UBA3 CD33 FAM153B RNF14 GCOM1
METTL23 KRTAP4-9 IL2RA TFAP4 SUPT7L ANKRD28 NEUROD6 POLR2M PTP4A2 SELL DIS3L2 UBXN2B MIER3 SMAD9 UBE2D1 TRIM22 PRIM2 VPS4B SLC12A3 HSF5 SLC19A2 COL4A1 MZT1 MTPAP CPNE3
SLC8A3 AKIRIN1 PAK5 KIF11 PHACTR1 PDPN PUDP MSN KRTAP4-7 SDR42E1 DNM1L ATG4C TIMD4 TBC1D12 PAPPA ZFP37 TWIST1 ACSL3 LAMP2 SLC16A2 SPARC HS2ST1 GUF1 DNAJA4 ZNF185
CLASP2 PAGE4 CSRNP3 UBTD2 ANKRD6 RBBP4 VEZT VANGL1 PTBP3 CELF1 ZNF19 SRPK2 ENTHD1 BHLHE41 CCDC71L TIGD6 FGFBP1 RHPN2 MYLIP MAP9 HSD3B1 PRPF38B HNF1B SENP7 FAM149B1
KRTAP4-11 CTDSP1 APH1B INSIG1 MED1 ZNF665 OXGR1 SFXN5 SUDS3 BAHCC1 FUT9 KALRN TAX1BP1 TPT1 EMG1 FERRY3 ECHDC2 CD300LB ESCO2 PDS5B C9orf57 PER3 RAB32 GPCPD1 RBM12B
TMC7 CD1C COA4 TOMM40L RAB1A BRWD1 CFAP263 KLHL31 SNAPC2 WASHC4 LRIG2 ATP10D FFAR4 PARM1 RNF114 SCG3 STARD3 CLVS1 KATNAL2 MESD MMUT EIF2AK1 TYSND1
